Organism: Homo sapiens
Source: Enrichr library Rare Diseases AutoRIF Gene Lists
Set type: genes associated with a disease
Resource: https://amp.pharm.mssm.edu/geneshot/

Genes (17):
- CBL (Cbl proto-oncogene)
- CDR1 (cerebellar degeneration related 1)
- CA2 (carbonic anhydrase 2)
- CTNS (cystinosin, lysosomal cystine transporter)
- ATP6V1B1 (ATPase H+ transporting V1 subunit B1)
- MMACHC (metabolism of cobalamin associated C)
- EGFR (epidermal growth factor receptor)
- SLC4A4 (solute carrier family 4 member 4)
- C3 (complement C3)
- SSB (small RNA binding exonuclease protection factor La)
- REN (renin)
- CD4 (CD4 molecule)
- CBLC (Cbl proto-oncogene C)
- CLCN5 (Cl-/H+ antiporter 5)
- FGF23 (fibroblast growth factor 23)
- ATP6V0A4 (ATPase H+ transporting V0 subunit a4)
- PTH (parathyroid hormone)

Set: Primary tubular proximal acidosis
